FAM136A (Homo sapiens): relations recorded in curated interaction databases

FAM136A interacts with ACOX1 (BioGRID) [PMID 33961781]; ACSL5 (BioGRID) [PMID 27499296]; AHNAK (IntAct/BioGRID) [PMID 30021884]; AIFM1 (IntAct/BioGRID) [PMID 29568061, 34079125]; AK4 (BioGRID) [PMID 31536960]; AMPD2 (BioGRID) [PMID 33961781]; ANGEL2 (IntAct/BioGRID) [PMID 28514442, 33961781]; ANKRD11 (IntAct/BioGRID) [PMID 32296183]; ASPSCR1 (IntAct/BioGRID) [PMID 28514442, 33961781]; ATP23 (IntAct/BioGRID) [PMID 28514442]; ATP5PB (BioGRID) [PMID 27499296]; ATP5PD (BioGRID) [PMID 27499296]; BCKDHA (BioGRID) [PMID 27499296]; C1QBP (BioGRID) [PMID 27499296]; CDYL (IntAct/BioGRID) [PMID 28514442, 33961781]; CHCHD2 (BioGRID) [PMID 27499296]; CLPB (BioGRID) [PMID 27499296]; COLGALT2 (IntAct/BioGRID) [PMID 28514442, 33961781]; COX10 (IntAct/BioGRID) [PMID 28514442, 33961781]; COX14 (IntAct/BioGRID) [PMID 29568061]; COX4I1 (IntAct/BioGRID) [PMID 29568061]; CYB5R3 (BioGRID) [PMID 27499296]; CYBRD1 (IntAct/BioGRID) [PMID 28514442]; DAZ2 (BioGRID) [PMID 33961781]; DHX30 (BioGRID) [PMID 27499296].
FAM136A interacts with DNAJB9 (IntAct/BioGRID) [PMID 28514442, 33961781]; DPY30 (IntAct/BioGRID) [PMID 32296183]; DUSP14 (IntAct/BioGRID) [PMID 28514442, 33961781]; ECH1 (BioGRID) [PMID 27499296]; ECSIT (IntAct/BioGRID) [PMID 28514442, 33961781]; ENO1 (BioGRID) [PMID 31536960]; GFER (IntAct/BioGRID) [PMID 28514442, 33961781]; GSE1 (IntAct/BioGRID) [PMID 28514442, 33961781]; HCCS (IntAct/BioGRID) [PMID 27499296, 28514442, 33961781]; HNRNPUL2 (IntAct/BioGRID) [PMID 28514442, 33961781]; IDE (BioGRID) [PMID 27499296]; IMMP1L (IntAct/BioGRID) [PMID 31617661]; KRTAP13-3 (BioGRID) [PMID 33961781]; KRTAP15-1 (BioGRID) [PMID 33961781]; KRTAP19-4 (BioGRID) [PMID 33961781]; KRTAP19-7 (BioGRID) [PMID 33961781]; KRTAP6-1 (BioGRID) [PMID 33961781]; LARP4B (IntAct/BioGRID) [PMID 28514442, 33961781]; LMNB1 (BioGRID) [PMID 35271311]; LSM1 (BIND/IntAct) [PMID 15231747]; MAGEB4 (IntAct/BioGRID) [PMID 32296183]; MBD3 (IntAct/BioGRID) [PMID 32296183]; MEIS2 (IntAct/BioGRID) [PMID 32296183]; MRPS16 (BioGRID) [PMID 27499296]; N4BP2 (IntAct/BioGRID) [PMID 28514442, 33961781].
FAM136A interacts with NDUFS6 (BioGRID) [PMID 27499296]; NKX3-1 (IntAct/BioGRID) [PMID 28514442, 33961781]; NTAQ1 (IntAct/BioGRID) [PMID 32296183]; NUDCD3 (IntAct/BioGRID) [PMID 25036637]; NUP35 (IntAct/BioGRID) [PMID 28514442, 32344865, 33961781]; NUP98 (IntAct/BioGRID) [PMID 28514442, 33961781]; OMA1 (IntAct/BioGRID) [PMID 31617661]; OTUB1 (IntAct/BioGRID) [PMID 26752685]; P4HA3 (IntAct/BioGRID) [PMID 32296183]; PAQR4 (IntAct/BioGRID) [PMID 28514442, 33961781]; PARL (IntAct/BioGRID) [PMID 31617661]; PCDHA3 (IntAct/BioGRID) [PMID 28514442]; PCMT1 (BioGRID) [PMID 35831314]; PHB2 (BioGRID) [PMID 34079125]; PIGT (IntAct/BioGRID) [PMID 28514442, 33961781]; PIK3C2A (IntAct/BioGRID) [PMID 28514442, 33961781]; PLGRKT (IntAct/BioGRID) [PMID 29568061]; PLS1 (IntAct/BioGRID) [PMID 28514442, 33961781]; POLDIP2 (BioGRID) [PMID 27499296]; PRDX5 (BioGRID) [PMID 31536960]; PSMB1 (IntAct/BioGRID) [PMID 32296183]; RBFOX2 (IntAct/BioGRID) [PMID 26186194, 28514442, 33961781]; RBFOX3 (IntAct/BioGRID) [PMID 28514442, 33961781]; RBMS1 (IntAct/BioGRID) [PMID 28514442, 33961781]; RGPD5 (IntAct/BioGRID) [PMID 28514442, 33961781].
FAM136A interacts with RGPD6 (IntAct/BioGRID) [PMID 28514442, 33961781]; RGPD8 (IntAct/BioGRID) [PMID 28514442, 33961781]; RNASEH2A (IntAct/BioGRID) [PMID 28514442, 33961781]; RNF138 (IntAct/BioGRID) [PMID 28514442, 33961781]; RPS6KA1 (IntAct/BioGRID) [PMID 28514442]; RUNX1T1 (IntAct/BioGRID) [PMID 32296183]; SCO1 (IntAct/BioGRID) [PMID 29568061]; SERBP1 (BioGRID) [PMID 33961781]; SFXN1 (IntAct/BioGRID) [PMID 29568061, 34079125]; SLC25A53 (IntAct/BioGRID) [PMID 28514442, 33961781]; SMARCD1 (IntAct/BioGRID) [PMID 32296183]; SNIP1 (BioGRID) [PMID 35945219]; SPMIP9 (BioGRID) [PMID 33961781]; SRC (BioGRID) [PMID 33961781]; SRMS (BioGRID) [PMID 33961781]; STN1 (IntAct/BioGRID) [PMID 26186194, 28514442, 33961781]; STRIP2 (BioGRID) [PMID 33961781]; TIMP3 (IntAct/BioGRID) [PMID 28514442]; TTC19 (IntAct/BioGRID) [PMID 32296183]; UPK3B (BioGRID) [PMID 33961781]; VCP (BioGRID) [PMID 29599191]; YTHDF1 (IntAct/BioGRID) [PMID 28514442, 33961781]; ZNF703 (IntAct/BioGRID) [PMID 28514442, 33961781]; ZRANB1 (BioGRID) [PMID 35944360].